Organism: Danio rerio
Source: Gene Ontology annotations
Aspect: molecular function
Evidence codes: IBA biological aspect of ancestor; ISS sequence or structural similarity

Genes annotated directly (1):
- c5ar1: enables, ISS; IBA

GO term: complement component C5a receptor activity
Combining with the C5a product of the complement cascade and transmitting the signal from one side of the membrane to the other to initiate a change in cell activity.
Identifier: GO:0004878
Parent terms: is a opsonin receptor activity; is a complement receptor activity
